Organism: Homo sapiens
Source: Harmonizome dataset TISSUES Text-mining Tissue Protein Expression Evidence Scores
Set type: tissue
Association: protein-tissue associations from automated text-mining of biomedical literature
Measurement: association by text-mining

Genes (179):
TECTA, DMD, NOL8, CALB2, RNASEH1, CALB1, FOS, TH, NPY, CHAT, CPNE6, PALMD, SCGN, ACHE, CA13, GRM7, PVALB, GAD2, ABI3BP, HMGN3, ADRA2C, CTXN3, MRI1, HSPA9, SST,
DRAXIN, CEP290, SYT17, GAL, CA4, SEMA7A, STAU2, GALR3, ANOS1, CCK, PALM, NGF, NPSR1, OXTR, ADRA2A, GAD1, NPS, GRM2, CDH4, GNRH1, FLI1, OPRL1, GDF5, BBX, NCALD,
LHX2, CNTN2, RICTOR, SEMA3F, RGS14, PDE4B, PLXNC1, NPFF, KIF5C, DBH, RTN4R, DMPK, TRA2B, NTSR2, LMLN, GALR2, TAC1, OXT, SLC6A2, RBMS2, RBMS1, KLK15, SEMA3A, SRSF5, DYSF,
NTN4, GRM4, COL9A1, PAGE5, HMGN2, APP, CRH, SEMA3E, PRSS50, EIF4G2, RELN, GRIN3A, SEMA6A, HTR2C, CCR3, MEA1, NPBWR1, PLCD1, CARTPT, CDC5L, PNMT, HPCA, DDC, RND3, NPY2R,
COL11A1, CHRNA4, STS, PPY, GRM8, MAP2, KCNC4, PER2, PYY, CNR1, NPW, FAU, DYNLRB1, AKR7A2, SIM1, STAU1, DNASE2, POU3F4, BDNF, TNS1, MBNL1, ROBO2, EPHA3, LAMB2, NTS,
ACVR1, SLC18A3, PNOC, ADRA2B, FKTN, MYBPC3, SATB1, SSTR4, NPB, GDA, ACD, PHF12, GFRA1, KCNJ11, SLC17A8, SYP, ROBO1, DCC, CACNA1B, GALR1, MBP, MGAM, TBR1, OMG, SIX2,
VGF, NEUROG2, PDE4A, IGFBP4, ANXA6, GAP43, SRSF2, XPNPEP1, SSTR3, AIF1, PDYN, PBX1, PAM, COL3A1, SCNN1A, HTR3A, LDB3, TFRC, PRF1, SLC5A7, SERPINB2, OPRM1, COL7A1, TMEM11, ADRA1A,
WAS, MYOG, MCF2, IL1RN

Gene list: olfactory tract
A nervelike, white band composed primarily of nerve fibres originating from the mitral cells and tufted cells of the olfactory bulb but also containing the scattered cells of the anterior olfactory nucleus. (BRENDA Tissue and Enzyme Source Ontology, BTO_0003647)
